# PMC6547541-13059 2019 1713 MOESM2 ESM.xlsx-Clo DN-Unnamed 57

Organism: Homo sapiens
Source: Enrichr library Rummagene signatures
Set type: gene sets mined from supplementary tables of open-access papers
Resource: https://rummagene.com/

Labelled down (12):
NET1, SCYL1, SLC39A7, SNRNP70, SPRED2, SPSB3, STIM1, TICAM1, TMEM201, TTLL12, ZFHX3, ZNF384

Study: PMC6547541
